# hypoxanthine catabolic process (GO:0009114)

Organism: Homo sapiens
Source: miEAA, GO Annotations indirect mature

microRNAs (1):
hsa-miR-26b-5p
